# GTF2H2C (GTF2H2 family member C)

Organism: Homo sapiens
Source: ChIP-Atlas target genes
Method: ChIP-seq peaks within 1 kb of the transcription start site, averaged over public experiments; at most 1,000 genes are listed

Genes ranked by mean peak score (5):
MTRNR2L8, RGPD2, RGPD1, MTRNR2L2, TTYH2
